# formation of translation preinitiation complex

Organism: Candida dubliniensis CD36
Source: Gene Ontology annotations
Aspect: biological process
Evidence codes: IEA electronic annotation

The joining of the small ribosomal subunit, ternary complex, and mRNA.

Genes annotated directly (2):
- ARC1 (Arc1p): acts upstream of or within, IEA
- CD36_01740 (uncharacterized protein): acts upstream of or within, IEA

Identifier: GO:0001731
Synonyms: formation of translation pre-initiation complex; translation preinitiation complex assembly
Parent terms: is a protein-RNA complex assembly; part of cytoplasmic translational initiation
